Organism: Homo sapiens
Source: Harmonizome dataset Reactome Pathways 2014
Set type: pathway

Genes (21):
- PPP2CB (protein phosphatase 2 catalytic subunit beta)
- MEF2A (myocyte enhancer factor 2A)
- RPS6KA3 (ribosomal protein S6 kinase A3)
- RPS6KA1 (ribosomal protein S6 kinase A1)
- DUSP6 (dual specificity phosphatase 6)
- ELK1 (ETS transcription factor ELK1)
- MEF2C (myocyte enhancer factor 2C)
- DUSP7 (dual specificity phosphatase 7)
- MAPK7 (mitogen-activated protein kinase 7)
- MAPK11 (mitogen-activated protein kinase 11)
- PPP2R5D (protein phosphatase 2 regulatory subunit B'delta)
- RPS6KA2 (ribosomal protein S6 kinase A2)
- PPP2CA (protein phosphatase 2 catalytic subunit alpha)
- PPP2R1A (protein phosphatase 2 scaffold subunit Aalpha)
- DUSP3 (dual specificity phosphatase 3)
- RPS6KA5 (ribosomal protein S6 kinase A5)
- MAPK3 (mitogen-activated protein kinase 3)
- MAPK14 (mitogen-activated protein kinase 14)
- PPP2R1B (protein phosphatase 2 scaffold subunit Abeta)
- MAPK1 (mitogen-activated protein kinase 1)
- DUSP4 (dual specificity phosphatase 4)

Set: ERK/MAPK targets
Link: http://www.reactome.org/PathwayBrowser/#/R-HSA-198753
